Disease: hypohidrotic ectodermal dysplasia
Species: Xenopus laevis
Database: Alliance of Genome Resources disease annotations
Description: An ectodermal dysplasia that is characterized by malformation of ectodermal (skin, hair, teeth and sweat glands) structures including hypotrichosis (sparseness of scalp and body hair), hypohidrosis (reduced ability to sweat), and hypodontia (congenital absence of teeth).
Identifier: DOID:14793
Parent terms: is a hypohidrosis; is a anodontia; is a ectodermal dysplasia; is a hypotrichosis
Child terms with annotated genes: ectodermal dysplasia and immune deficiency (3); ectodermal dysplasia 12 (2); ectodermal dysplasia 11A (2); ectodermal dysplasia 11B (2); ectodermal dysplasia 10A (2); ectodermal dysplasia 1 (2); ectodermal dysplasia 10B (2)
Evidence codes: IEA electronic annotation

Associated genes (2):
- lef1.L (lymphoid enhancer binding factor 1 L homeolog): implicated via orthology, IEA based on LEF1 (Hsa)
- lef1.S (lymphoid enhancer binding factor 1 S homeolog): implicated via orthology, IEA based on LEF1 (Hsa)

Further genes annotated to more specific terms (11):
- kdf1.L (keratinocyte differentiation factor 1 L homeolog)
- edar.S (ectodysplasin A receptor S homeolog)
- kdf1.S (keratinocyte differentiation factor 1 S homeolog)
- edaradd.L (EDAR associated via death domain L homeolog)
- edaradd.S (EDAR associated via death domain S homeolog)
- eda.S (ectodysplasin A S homeolog)
- edar.L (ectodysplasin A receptor L homeolog)
- eda.L (ectodysplasin A L homeolog)
- nfkbia.S (NFKB inhibitor alpha S homeolog)
- ikbkg.L (inhibitor of nuclear factor kappa B kinase subunit gamma L homeolog)
- nfkbia.L (NFKB inhibitor alpha L homeolog)
